Set: dorsal septopreoptic nucleus
Species: Mus musculus
Database: Enrichr library Allen Brain Atlas
Set type: genes expressed above or below the brain average in a brain structure
Resource: http://www.brain-map.org/

Up-regulated or higher (301):
Aamp, Aatf, Abhd8, Acadvl, Aco1, Acoxl, Acsl5, Adamts12, Adgrg1, Ak7, Aldh4a1, Amy2b, Ankmy2, Ankrd39, Hap1, Apoa1, Apoe, Ar, Arhgap27, Arhgap36, Arhgap4, Arl10, Armc10, Asb4, Asb9,
Ascl1, Atp13a4, Atp13a5, Avp, Bace2, Bahcc1, Baiap3, Blcap, Brs3, Bub3, C12ORF60, C17ORF80, C2ORF49, C3ORF18, C5ORF42, Cacna2d2, Cadm1, Calcr, Canx, Cartpt, Casd1, Cbx5, Cbx7, Ccdc180, Ccdc82,
Ccn4, Cd8b1, Cd99l2, Cdca7, Cdh23, Cep120, Cep295nl, Chdh, Chek1, Chst7, Clca2, Cnn2, Cntnap2, Commd8, Coq8b, Cpne2, Creb1, Crocc, Ctss, Cwh43, Cyp24a1, Dcaf7, Derl2, Disp3, Dlk1,
Dnaja4, Dnajc11, Dner, Dync2h1, Dync2li1, Ece2, Efcab9, Efna5, Eno4, Epm2aip1, Eps8l2, Epx, Epyc, Erp29, Erp44, Esr1, Exoc3, Exosc6, Faim2, Fam193a, Fbxo10, Fhl1, Fis1, Frmpd2, Fstl5,
Fxyd6, Gabrg1, Gabrq, Gad2, Gal, Gap43, Gbx1, Gem, Get1, Gja1, Glra2, Gnai2, Gnl3l, Gnrh1, Golga5, Gpc3, Gpld1, Gpr101, Gpr17, Gpr87, Gprasp1, Gpx3, Grb10, Grik1, Grtp1,
Gsx1, Gtf2h2, Gtf3c5, Ngb, Gtsf1l, Hdac7, Heatr1, Hook2, Hoxa3, Htr4, Hyou1, Idh2, Igbp1, Igfbpl1, Il13ra1, Il4i1, Ints8, Itih3, Kcnk16, KIAA1024L, Klhdc10, Lbx1, Lca5, Lfng, Lhx6,
Lhx9, Lins1, LOC728392, Lpar5, Lrrc36, Ly6h, Maged1, Magel2, Marchf7, Mc4r, Mesd, Mest, Mmachc, Mthfr, Mttp, Myd88, Mzf1, Mzt1, Ndn, Nenf, Ngfr, Nlrc5, Nnat, Npr1, Nrp2,
Ntrk1, Nts, Nup88, Odf1, Oprk1, Or9a2, Ormdl3, Otp, Oxt, P2rx1, P3h3, Pabpn1, Pak3, Pam, Parp8, Pbx1, Pcdh17, Pcdhac1, Pcsk1, Pcyox1, Pdgfra, Pdia6, Pdik1l, Peg10, Pgd,
Pgr, Pgrmc1, Pitpnm1, Pnoc, Podxl2, Ppm1m, Prkcsh, Prlr, Prmt2, Prps1l1, Psmb11, Ptdss2, Pudp, Qpctl, Rab3b, Rab4b, Rassf8, Rbbp6, Rbm4b, Rcn1, Rftn1, Rhbg, Rnf25, Rnpc3, Rpl10,
Rpn2, Rps12, Rps21, Rxfp3, S100pbp, Samd14, Sar1a, Scarb2, Scg2, Sdc2, Sdc4, Sema4g, Sfxn1, Slc1a3, Slc25a13, Slc32a1, Slc5a11, Slc6a11, Sntb2, Snx33, Spag16, Spcs2, Spink1, Spint2, Ssbp4,
Stard3nl, Stard4, Syt10, Syt4, Tbk1, Tcea2, Tfcp2, Th, Tial1, Tm2d3, Tm4sf20, Tmed4, Tmem106c, Tmem138, Tmem176a, Tmem183a, Tmem209, Tmem212, Tmem9, Tmx1, Tmx4, Tnrc6a, Tom1, Trh, Trhr,
Trib3, Tril, Trp53bp1, Trp73, Tsn, Tspan10, Ttll3, Ttll8, Txnip, Unc5d, Usp11, Vat1, Vav1, Vax1, Wdr46, Wdr6, Wsb1, Xirp1, Xpo1, Zcchc12, Zdbf2, Zfhx3, Zfp57, Zmym3, ZNF483,
Zswim2

Down-regulated or lower (300):
Npm2, Tapt1, Dmgdh, Tusc1, Polr1b, Lpxn, ZNF184, Tnks2, Ciapin1, Ythdf1, C19ORF40, Pank1, Zfp526, Ifnb1, Ndufa3, ZNF275, Snx7, Npas3, Zbtb43, B3galnt2, Fam163a, Kif20a, Tmc5, Scnn1b, Rhoj,
Fbxo48, Washc3, Il9r, Ctr9, Capn3, B3gnt4, Nsrp1, Necab3, Calu, Scel, B9d1, pc, Eme1, Eri2, Ofd1, C16ORF74, Lipf, Sp1, Wars2, Gas2, Nup210l, Kcnj11, Notch1, Etv1, Cript,
Zfp93, Borcs8, Ift20, Wdr70, Slc29a2, Tmem184c, Dhx37, Cby2, C15ORF59, Nlrp6, ZNF180, Anapc11, Lrg1, Tufm, Tmem87a, Dhps, Dapk3, Cldn16, Snap23, Tomm22, Sertad3, Adipor1, Ncapd3, Ccdc102a, Dsp,
Zfp322a, Polr2j, Plaa, C6ORF47, Unc50, UGT1A4, Braf, Treh, Grap, Taf7l, Msh3, Coro1b, Morn5, Cldn17, Dsn1, Bcdin3d, Sftpd, Mtpap, Rcor1, Olig3, Cndp2, Vsig1, Ttc21a, Secisbp2, Nmrk2,
Slu7, Sstr3, Nup155, Dbh, C5ORF22, Coasy, Diras2, Insr, Them4, Ddx51, Bfsp2, Aff1, Ntng2, Ube2g1, Ldhc, Ube2r2, Tbx22, Fut2, C17ORF64, Ddx21, Sec14l4, Tlx3, Samd15, Trim54, Drg2,
Fibin, Tk1, Prdm15, Kcnk1, Scamp2, Il12b, Ndufb6, Zbtb26, Cldn18, Mtch2, Hycc2, C1qtnf12, Fgd4, KIAA0355, Med20, Tbx19, Micos10, Soat1, Ranbp17, Eppk1, Dbp, Tas1r2, Ssna1, Acox2, Wnt10b,
Rraga, Tmem208, Gnb5, Fam89a, Rxrb, Stk39, Rims1, Esf1, Upp2, Mrpl16, Cdc45, Cnst, Tcf19, Slc37a2, Ddx46, Snf8, Sgf29, Trnau1ap, Nox1, Kctd18, Hps6, Asprv1, Bri3, Cox17, Ccni,
Sord, Nkain1, Spata4, Ccdc93, Hdhd3, Efr3a, Nrn1l, Ceacam1, Wdr44, F13b, Ttll7, Gpr4, Arsa, Mbd1, Tent4a, Rbfa, Il12rb1, Hoxc5, Ckm, Cxcr6, Kif1c, Rgs6, Pla2g2d, Pofut1, Hoxd1,
Txnl4a, Ythdc2, Treml2, Trim38, Rbp7, Dab2, Larp6, Gtf2a1l, Luzp2, Bud23, Mtus1, Pdzd8, Zfp2, Adad1, Sarm1, Mrpl55, Dnai1, Ubap1, Fcrl1, Sh3bgrl2, C9ORF156, Fbln5, Stat5a, Scx, Zfp326,
Lypla2, Wdr89, Tfip11, Ints6l, Eno1, Mon1a, Stap1, Il36g, Pls1, Itih4, Ikzf5, Adamts17, Nudt12, Slc16a1, Cimip2b, Med18, Notum, Mrpl53, LOC101928761, Orc1, Or51i1, Zfc3h1, Clip1, Itgax, Itpkb,
Arb2a, Kmt5a, Mrpl18, Tut4, Zfp704, Tgif2, Hps3, Prss36, Edn3, Rbm41, Dtx2, Ube2b, Aqp11, Isca2, Spesp1, Rp1, Ddx49, Zfp592, Topbp1, Pirb, Ucp3, Zfp277, Gcdh, Kctd15, Polr1c,
C1ql4, Apbb2, Cdkl3, Sec23ip, Dpp7, Phf21a, Mlycd, Plekho1, Zik1, Rabgef1, Uba3, Ttc9, Mfap4, Ccdc134, Ndufb3, Dok4, Cpd, Rwdd4a, Map1lc3a, Osbpl7, Ccdc43, Sytl1, Psca, Parg, Crisp1
